GO term: mitochondrial translational elongation
Species: Xenopus laevis
Database: Gene Ontology annotations
Description: The successive addition of amino acid residues to a nascent polypeptide chain during protein biosynthesis in a mitochondrion.
Identifier: GO:0070125
Synonyms: mitochondrial translation elongation
Parent terms: is a translational elongation; part of mitochondrial translation
Aspect: biological process
Evidence codes: IEA electronic annotation; ISS sequence or structural similarity

Genes annotated directly (1):
- gfm1.L (G elongation factor, mitochondrial 1 L homeolog): acts upstream of or within, ISS; IEA
